# stomach development

Organism: Rattus norvegicus
Source: Gene Ontology annotations
Aspect: biological process
Evidence codes: ISO sequence orthology

The process whose specific outcome is the progression of the stomach over time, from its formation to the mature structure. The stomach is an expanded region of the vertebrate alimentary tract that serves as a food storage compartment and digestive organ.

Genes annotated directly (2):
- Ext1 (exostosin glycosyltransferase 1): acts upstream of or within, ISO
- Kcnq1 (potassium voltage-gated channel subfamily Q member 1): involved in, ISO

Further genes annotated to more specific terms (2):
- Ascl1 (achaete-scute family bHLH transcription factor 1)
- Nphp3 (nephrocystin 3)

Identifier: GO:0062094
Parent terms: is a animal gross anatomical part developmental process; part of digestive tract development
Child terms with annotated genes: stomach neuroendocrine cell differentiation (1); determination of stomach left/right asymmetry (1)
